cysteine-type endopeptidase activator activity involved in apoptotic process
Homo sapiens, miEAA, miRPathDB GO Molecular function mature

microRNAs (1):
hsa-miR-34a-5p
